# NCAPH2 (non-SMC condensin II complex subunit H2)

Organism: Homo sapiens
Source: ChIP-Atlas target genes
Method: ChIP-seq peaks within 1 kb of the transcription start site, averaged over public experiments; at most 1,000 genes are listed

Genes ranked by mean peak score (1000):
NDUFS7, RBM17, AP2A2, ARRDC2, NCAM2, MLLT1, KMT2A, CABLES2, ZNF839, CHMP6, HMGN1, PPP1R13B, TRABD, IBA57, H3-3A, PRUNE1, MINDY1, ENAH, AKT2, ELAVL1, HPS1, REPS1, WIZ, CAND2, RASA4B,
SRCAP, LOC730183, SNUPN, FBXO31, MTRNR2L8, RASA4, UNK, ZNF652, AGK, SETD7, SCAMP4, ADAT3, UNC93B1, GNG7, FLNB, ZBTB18, DOT1L, PRRC2A, POLG, COX20, RHBDD2, NFYC, KANSL1, TRNAU1AP, PANK3,
RGPD2, RGPD1, EGLN1, CIRBP, RHEB, SETD1A, BRAF, RFX1, PLAG1, CHCHD7, STMP1, MTRNR2L2, XK, PRRC2B, ZBTB7A, NOM1, H2BC26, H2AC25, ZC3H4, SLAIN1, TXLNA, ANKRD28, URB2, TAF5L, PIP4K2B,
VSTM2L, HEXD, SAMD1, XPO6, CDC42BPA, ABHD3, TLE4, MED13L, TRMT2A, RANBP1, TARS3, GALNT2, METTL26, RBX1, SIK3, PPEF1, TPTEP2-CSNK1E, SLC27A4, ZNF384, PARP1, EZH2, RNF220, ASH1L, PRSS27, PCDH9,
GPCPD1, USF3, FOXK2, GNAS, FBXW5, C8G, GPR180, VEZF1, GGA1, MRPL39, LIN9, ING3, KLHL25, TMEM39B, ASPSCR1, MARCHF2, ATXN7L2, MAP4, POLR2J3, HNRNPU, GTF2IRD2B, DESI2, DEK, RCOR3, HNRNPUL1,
RUFY1, SCMH1, DENND6A, EPB41, HEXIM2, SP1, DPY19L4, NISCH, DEDD, FBXL3, PUM1, PCIF1, BRD10, SVBP, ERMAP, KRABD3, UBE2Q1, DRC8, JUP, MAPKAPK3, TGIF2-RAB5IF, TGIF2, EIF2D, LSS, TLE1,
RCC1, SREBF2, DYNLT2, ERMARD, SH3PXD2B, USP32, BRSK1, SLC22A23, NCOA5, ROM1, EML3, CCNE1, MAZ, HOOK1, HDAC1, PAFAH1B1, OPN3, CHML, NACC1, ILF3, ZNF3, SLC35B2, PITPNA, EPC1, ZZZ3,
PPP1CC, TSLIG1, UTP4, SMARCA4, RBBP4, DERPC, CHTF8, ZNF768, CTNNB1, SERTAD1, RDX, CDC42EP1, SLC4A2, NUCKS1, CLN5, AGRN, PHF10, DNMT3B, ZFAND6, KMT2C, ZC3H6, VARS1, MFAP3L, CLTC, TUBB2A,
TMPPE, GLB1, STK25, SRR, SMG6, DCT, PLEKHG2, MSI2, SBNO1, PFN2, FAM53C, CDC25C, UBE2I, SERBP1, FBRS, DUSP12, HNRNPLL, CELF1, POLR3E, CLN6, KDM4B, TCF3, SRSF6, SMARCB1, PUF60,
ESCO1, SRSF10, SOD2, HMGN2, C8orf34, BCAR3, QRICH1, NID2, YBX1, PBRM1, GNL3, ST3GAL3, ZNF511, TUBGCP2, EPC2, H1-4, TTLL12, ZNF786, MAPRE1, HIVEP1, KCNJ4, CUEDC1, ZNF316, NAA60, UIMC1,
LPIN1, HHIPL1, CCDC85C, SMARCC1, CCSAP, DDX59, C9orf40, ATXN2, NMRAL1, LUC7L2, HMOX2, SOBP, DHX9, PPP5D1P, KAT6B, KANK2, CALM3, BACC1, SLC39A6, COX5A, PTBP1, QSOX1, TP53BP2, PGBD5, CLTB,
NUP133, SCAF8, NID1, ADI1, ATP8B2, PAXIP1, MAN2C1, COPS3, SF3A1, CCDC157, MRPL38, SMURF2, CECR2, BCL7B, PMEPA1, PEX7, ZNF398, MDM4, LSM14A, FPGS, ZNF740, YTHDF2, CSAD, COG2, SDE2,
FOXO6, ABCB10, WDR82, ICMT, BCAT2, ACYP2, ARMH3, ZNF628, NT5DC2, HNRNPA3, NUB1, PCBP2, RAVER2, KIAA0513, NBPF1, COQ2, SRSF4, POLE2, ARNT, RNF139, RBFOX2, DEPDC7, H3-3B, ZNFX1, SEC22C,
NKTR, GTF2A1, PHF7, BAP1, CCDC88A, PELP1, TPGS2, INSIG1, GNAI2, TMEM219, RNF215, SNAP47, JMJD4, PRMT2IP, UBE2L3, GPSM2, RUFY2, NCBP3, ARHGAP19, ZNF341, RBM15B, HINT3, UBIAD1, TBC1D14, IGF2R,
H2AZ2, GUK1, ZBTB37, CA11, METTL25B, LASP1, ISG20L2, ZNF771, KEAP1, CCDC117, ZSWIM7, TTC19, PATZ1, KLF12, DEGS1, ANKRD40, GADD45GIP1, ZFAND2B, USP21, SUMO2, EIF1, CACNA1H, GID8, DIDO1, JAK1,
MORC3, KDM3B, ZBTB34, UBE2E2, RBM12, LIMS1, CPNE1, PTMA, RILP, NIT2, HES1, UAP1, EIF4ENIF1, CACFD1, STARD4, LATS1, ECI1, TLR5, CFAP410, PRPF40B, COQ9, CIAPIN1, ZBTB4, TRPC4AP, POLR2A,
MKRN1, BCL7C, TBL3, SIRT1, VHL, RAB4A, LRRC37A3, BRI3, ZNF326, RBM15, DPP9, KLHL11, EEF2, YWHAQ, MIER1, ALG6, PSEN2, SLX9, AVPI1, TRAM2, PRKRA, PJVK, SKIDA1, DRAP1, C11orf68,
DYNC1LI2, CATSPERE, MTCP1, CMC4, BRCC3, UBE2V2, PHYKPL, FNDC3B, DDX42, CCDC47, TBXAS1, HIPK2, SLBP, CLCC1, TM2D3, DTWD2, DPP8, AKAP19, EEF1AKMT2, SLC12A5, CAPN2, SLC39A13, EPHX1, DYRK1A, C1orf53,
RHBDD3, LHX4, EWSR1, DSG2, CRK, JARID2, SPOPL, EN2, BRD2, GET4, RRP1B, MTR, HSF2BP, ATF4, WBP4, ELOB, ELF1, B3GALNT2, PCCB, WDTC1, KCTD12, APPBP2, LOC100287896, LIPT2, HCFC1,
CTPS1, MTCL2, PYCR2, SEC13, NAA50, ATP6V1A, ZNF425, TTC28, TAF6L, PKN3, TPK1, ECSIT, RMND5B, XBP1, STRN4, FKRP, ZNF76, TAF15, NT5DC1, ZNF592, PLPP1, PLLP, RAD23A, TSPAN10, SLC35E1,
NPLOC4, USP24, REV3L, PRR12, BRD3OS, ACTB, TSEN15, HDHD5, ARID1A, SECISBP2, QTMAN, DGKH, CIB2, KANSL3, TMEM259, PCBD2, AHCYL1, ZNF783, RNF125, NSFL1C, NCOA6, CREBBP, TMEM256, KLHL12, RAD54L2,
PHC1, CLASP2, BPTF, ACTR3B, NR1D2, NKIRAS1, EXT1, DCXR, FASN, SMARCD1, H2BC11, H2AC11, ZNF48, DNAH14, TERF2, PPP1CA, IKZF4, NDFIP2, MLLT10, DENND4A, COIL, RING1, HTATSF1, FRAT2, TIGD1,
NT5C, NDST2, EIF4E2, BCAP29, ZNF638, ZDHHC3, EXOSC7, SRF, GINM1, KCTD2, B4GALT1, ATP5PD, TMEM37, CD83, BRD3, RSAD1, PLEKHH3, SDHAF2, CPSF7, CDS1, SBNO2, DMWD, RPS19, PRKD3, HDAC5,
EPB41L2, CLK2, SESN2, DNAJB2, ZNF524, LCOR, FIZ1, DGCR8, CCDC102A, RELT, TRAK2, STRADB, SESN1, NOXA1, CEP57L1, SSH1, HLCS, GAB1, LRP12, SCAP, SACM1L, REPIN1, RCOR1, CYP20A1, C8orf76,
ZNF644, KAT8, ELK4, ESYT2, P4HB, MNX1, HDGF, UBE2Z, PPP3R1, UROS, SYNGR2, RNF11, CUL1, BCCIP, ALAD, SLC29A2, PUS7, ATXN3, ACADM, UBTD2, TKT, PDXK, HOXD11, CHRNA5, YIF1B,
KAT2B, FGFR4, TBC1D13, HEY1, AP5S1, LBR, VDAC2, SATB1, IMPACT, ZMIZ2, UBE2Q2, SUCLG2, PDHX, KLF4, DNAJC1, APIP, ITGB1BP1, CPSF3, RAB11B, CBX4, ZNF862, NCOR1, JOSD1, SMG7, PPP3CB,
MRPL58, REXO1, AKT3, TACC1, MKRN2, HEY2, GPC1, GDI2, SNX27, PRPSAP2, SUMF1, SNX5, MGME1, ZNF70, PIM1, ADK, GARS1, NFE2L1, MYH10, ZNF843, UNC5A, SMYD2, ECI2, CDC73, GABPA,
E2F3, ATP5PF, WTAP, ZNF655, SMIM10L2A, SEPHS1, GNA13, GATAD2B, FOXRED2, DPH7, ATXN7L3, ATRIP, TBC1D10B, SSRP1, MYL11, TMEM187, PRC1, GLIS2, TSPAN4, SPTAN1, POLR2L, HDGFL3, PHACTR4, BMP2K, ITGB1,
ERCC1, AHI1, MTCH2, MARCHF7, CPSF6, GALNT11, DNPH1, SSU72, CORO1C, SIM2, NARF, ZNF775, SPECC1L, KAT6A, SEPTIN9, LRRC36, KCTD19, GDI1, FMN2, CUL4B, XYLB, PHACTR2, DHRS12, PDCD2, LMBR1,
MAFK, KHDRBS1, JAGN1, CLSTN1, BTBD1, ACBD3, MAPK8IP3, DDX17, VWA8, STON2, SMIM19, SLC20A2, PTP4A2, MED16, GORASP2, SGK1, RNH1, TMX4, TMEM184B, BRPF3, RRP1, RAC1, HSPG2, EP300, ZFX,
OVCA2, ZBTB2, KLHL5, UBTF, ATRNL1, PDHB, HFM1, LRRFIP2, DTD2, TARBP1, ENTPD6, SRRM2, ADSS2, RHOC, ALDOA, TARDBP, TATDN2, SLC25A16, PYCR1, MSH3, DUSP3, DHFR, B4GALT7, ODC1, MATR3,
LEPROT, LEPR, CIC, TBL1XR1, CFD, INTS15, PAIP1, MAPK6, COMT, TMCC1, PDXDC1, CEP135, CCDC107, NUTF2, MORF4L1, MEF2D, KIF27, FGGY, COMMD1, CENPT, CCT4, SCAMP2, ITPKC, CUL3, COQ8B,
EEF2KMT, SUV39H1, SRXN1, SPG21, RPL6, PTPN11, LRRC59, N4BP3, GIGYF1, RABEP1, ARF1, SALL1, SS18L1, PSMA7, PLEKHA7, CENPH, CLK3, ZNF746, PRR14, NFAT5, SLC25A17, LUC7L, ACTR1B, TMEM183A, ATXN2L,
MTARC1, LPCAT3, KMT5B, IPO9, SLC17A5, RMI2, RNF135, FOCAD, DNAJC9, DDIT3, TAF9, SNAP29, RAD17, PI4KA, FANCC, DONSON, AK6, SRD5A3, OSBPL11, BRWD1, RNF44, MAPK1IP1L, YBEY, RITA1, NDUFAF6,
MCM3AP, DDX54, ARID3B, ARL8B, VAMP2, EIF4G1, CDK9, H2BC21, H2AC21, H2AC20, SMIM13, SH3GLB1, LRBA, C1QBP, NF2, POR, MAD2L2, FXN, CBX1, UBC, MTMR1, IQSEC1, FBXO30, POLE4, NCAPH,
METTL23, JMJD6, MPP3, MAP3K2, SEC11A, SAMD4B, OSBPL1A, NBN, LPGAT1, EXOC6, ZKSCAN2, SMG5, GTPBP3, SIRAL2, ANO8, ACBD6, RAB2A, LSM5, AVL9, SRCIN1, RNF114, RBMXL1, POLR2D, MZT1, KYAT3,
CASC3, C2orf69, BORA, TPRA1, MCM2, MARCHF8, DHTKD1, ID4, PTPRK, MAPK3, CABIN1, FKBP9, C15orf61, AP3M2, ADPGK, ZBTB20, UBAP1, ANKRD50, ACTN2, SSX2IP, MRTFA, MECP2, H3C15, H3C14, DENND2B,
PABPN1, CRLF3, C19orf25, STAU1, PSME4, NT5C2, VPS36, TRIM3, FAM220A, RBM26, KPTN, USP33, SCARB2, IARS2, FAM47E, AFF4, SP2, CTNNA1, SHLD2, MYCBP2, GLUD1, DNAH2, ZBTB21, SPATS2, DSE,
RNF207, MED13, INO80, KPNA4, RPP40, GAA, SUCO, METTL5, KPNA2, DNMT1, DHRS13, SNAI1, BAG3, ZNF148, C18orf21, PTEN, KLLN, PGAP6, NCOA1, ABL2, YWHAH, SLC20A1, GSTP1, CBL, FAM76A,
C1orf115, NRBP1, CHD1L, ZNF143, PIAS3, IQGAP1, IFNLR1, CTCF, SLC37A3, SLC25A25, PSMD9, PDXP, NR4A1, NAIF1, HPD, FAM219B, THEM4, RHOU, PRKAA2, MAPKAP1, SMDT1, POMK, CACYBP, BCL2L11, RC3H2
